GO term: early endosome membrane
Species: Rattus norvegicus
Database: Gene Ontology annotations
Description: The lipid bilayer surrounding an early endosome.
Identifier: GO:0031901
Parent terms: is a endosome membrane; part of early endosome
Child terms with annotated genes: cytoplasmic side of early endosome membrane (5); postsynaptic early endosome membrane (1)
Aspect: cellular component
Evidence codes: EXP inferred from experiment; IBA biological aspect of ancestor; IDA direct assay; IEA electronic annotation; ISO sequence orthology; ISS sequence or structural similarity

Genes annotated directly (36):
- Gga3 (golgi associated, gamma adaptin ear containing, ARF binding protein 3): located in, EXP PMID:26446845; IEA; ISO
- Nsg1 (neuronal vesicle trafficking associated 1): located in, IDA PMID:12070131; EXP PMID:28874679; IEA
- Rufy1 (RUN and FYVE domain containing 1): is active in, IEA; ISO | located in, IEA; ISO
- Snx3 (sorting nexin 3): is active in, IBA | located in, ISO
- Ntrk1 (neurotrophic receptor tyrosine kinase 1): located in, EXP PMID:17724123; EXP PMID:26446845; IEA; ISO
- Nsg2 (neuronal vesicle trafficking associated 2): located in, EXP PMID:28874679; IEA
- Rab14 (RAB14, member RAS oncogene family): is active in, ISO | located in, EXP PMID:15004230; IEA; ISO
- Sorl1 (sortilin related receptor 1): is active in, IEA; ISO | located in, ISS; IEA; ISO
- Arl8b (ARF like GTPase 8B): is active in, IEA; ISO | located in, ISS; IEA
- Rab4b (RAB4B, member RAS oncogene family): is active in, ISO | located in, ISS; IEA
- Gpr65 (G-protein coupled receptor 65): is active in, IEA; ISO | located in, IEA; ISO
- Anxa1 (annexin A1): located in, ISS; ISO
- Pi4k2a (phosphatidylinositol 4-kinase type 2 alpha): located in, IDA PMID:18256276; ISO
- Rab4a (RAB4A, member RAS oncogene family): located in, EXP PMID:20098723; IEA
- Hgs (hepatocyte growth factor-regulated tyrosine kinase substrate): located in, EXP PMID:10825299; IEA; ISO
- Rab5al1 (Rab5a, member RAS oncogene family-like 1): is active in, ISO | located in, ISS; IEA; ISO
- Stx12 (syntaxin 12): located in, EXP PMID:20098723; IEA
- Gripap1 (GRIP1 associated protein 1): located in, EXP PMID:20098723; IEA
- Sphk1 (sphingosine kinase 1): located in, ISS; ISO
- Snx4 (sorting nexin 4): is active in, IBA; ISO | located in, IEA; ISO
- Wdr91 (WD repeat domain 91): is active in, IBA | located in, ISS; IEA; ISO
- Clcn3 (Cl-/H+ antiporter 3): located in, EXP PMID:16222710; ISS; IEA; ISO
- Llgl1 (LLGL scribble cell polarity complex component 1): located in, IDA PMID:21856246; IEA
- Zfyve16 (zinc finger FYVE-type containing 16): is active in, IBA | located in, IEA
- Abcb6 (ATP binding cassette subfamily B member 6): located in, IDA PMID:18160489; IEA
- Snx20 (sorting nexin 20): is active in, IBA | located in, ISS; IEA; ISO
- Pdlim4 (PDZ and LIM domain 4): located in, EXP PMID:15456832; IEA
- Gria1 (glutamate ionotropic receptor AMPA type subunit 1): located in, IDA PMID:15456832; IEA
- Rab5a (RAB5A, member RAS oncogene family): is active in, ISO | located in, ISS; IEA; ISO
- Tmem163 (transmembrane protein 163): located in, IDA PMID:21668449; IEA
- Arc (activity-regulated cytoskeleton-associated protein): located in, EXP PMID:17088211; IEA
- Egfr (epidermal growth factor receptor): is active in, ISO | located in, ISO
- Clcn4 (Cl-/H+ antiporter 4): located in, EXP PMID:16222710; IEA
- Sh3gl3 (SH3 domain containing GRB2 like 3, endophilin A3): located in, EXP PMID:17088211; IEA
- Vamp8 (vesicle-associated membrane protein 8): located in, EXP PMID:11029036; EXP PMID:9614193; IEA; ISO
- Tmem184a (transmembrane protein 184A): is active in, IBA | located in, ISS; IEA; ISO

Genes annotated directly: located in, ISS; IEA; ISO (47):
Abca7, Appl2, Arf6, Atp7a, Bok, Cftr, Dagla, Ehd1, Epha4, Ephb1, Fcmr, Hps6, Ifitm3, Inpp4a, Kcnh1, Kiaa0319, Lamp3, Lamp5, Litaf, Mapkap1, Mmgt1, Mr1, Napepld, Neu3, Ntrk2,
Ocrl, Olr59, Pi4k2b, Pld3, Plpp2, Rab21, Slc11a2, Slc15a4, Slc1a1, Slc31a1, Slc5a7, Slc9a3, Slc9a6, Slc9a9, Steap4, Syndig1, Tpcn1, Tsg101, Vamp3, Washc2c, Wdr81, Wls

Genes annotated directly: located in, ISO (29):
- Atp11b (ATPase phospholipid transporting 11B (putative))
- Atp13a4 (ATPase 13A4)
- Atp9a (ATPase phospholipid transporting 9A)
- Cdc50a (cell division cycle 50 P4-ATPase accessory subunit A)
- Clec10a (C-type lectin domain containing 10A)
- Cmtm6 (CKLF-like MARVEL transmembrane domain containing 6)
- Dop1b (DOP1 leucine zipper like protein B)
- Dtx3l (deltex E3 ubiquitin ligase 3L)
- Ehd4 (EH-domain containing 4)
- Kif16b (kinesin family member 16B)
- Mcoln3 (mucolipin TRP cation channel 3)
- Mtmr4 (myotubularin related protein 4)
- Osbpl6 (oxysterol binding protein-like 6)
- Pla2g4b (phospholipase A2 group IVB)
- Pla2g4e (phospholipase A2, group IVE)
- Rac1 (Rac family small GTPase 1)
- Rbsn (rabenosyn, RAB effector)
- Rep15 (RAB15 effector protein)
- RT1-CE5 (RT1 class I, locus CE5)
- RT1-Da (RT1 class II, locus Da)
- RT1-M3-1 (RT1 class Ib, locus M3, gene 1)
- Tmem63a (transmembrane protein 63a)
- Tmem63b (transmembrane protein 63B)
- Tmem72 (transmembrane protein 72)
- Tom1 (target of myb1 membrane trafficking protein)
- Vps13b (vacuolar protein sorting 13 homolog B)
- Vps16 (VPS16 core subunit of CORVET and HOPS complexes)
- Vps33b (VPS33B, late endosome and lysosome associated)
- Zmpste24 (zinc metallopeptidase STE24)

Genes annotated directly: located in, IEA; ISO (43):
Atp11c, Eea1, Ubxn6, Stam, Pmepa1, Atp13a3, Plekhf2, Snx6, Gga1, Epha8, Tecpr1, Vti1b, Itch, Sorcs2, Gga2, Snx7, Vps41, Rcc2, Inpp5b, Mtmr2, Snx27, Snx19, Pikfyve, Snx5, Marchf1,
Slc30a10, Clip3, Snx1, Tmem207, Appl1, Rab5b, Entrep1, Rab44, Mon2, Dnajc13, Tmem9b, Slc39a14, Wipi1, Snx30, Gpnmb, Cln3, Marchf8, Cd274

Genes annotated directly: located in, IEA (12):
Snx16 Stam2 Rab11fip5 Eps15 LOC102549158 Snx13 Stx7 Marchf3 Rab5c Sh3gl1 Pml Snx2

Genes annotated directly: is active in, IBA | located in, IEA; ISO (4):
Ldlrad4, Snx8, Zfyve28, Zfyve9

Genes annotated directly: located in, ISS; IEA (5):
Clvs1 Clvs2 Mmgt2 Psen1 Washc1

Genes annotated directly: is active in, IEA; ISO (5):
App Tlr9 Slc35d3 Ppp1r21 Rabgef1

Shown not to apply (1):
- Baiap3 (BAI1-associated protein 3): located in, ISO
